spinal cord interneuron axon guidance
Rattus norvegicus, Gene Ontology annotations

The process in which the migration of an axon growth cone of a spinal cord interneuron is directed to a specific target site in response to a combination of attractive and repulsive cues. A spinal cord interneuron is a CNS interneuron located in the spinal cord.

Identifier: GO:0097377
Parent terms: is a interneuron axon guidance
Child terms with annotated genes: dorsal spinal cord interneuron axon guidance (1)
Aspect: biological process
Evidence codes: ISO sequence orthology

Genes annotated directly (1):
- Evx1 (even-skipped homeobox 1): acts upstream of or within, ISO

Further genes annotated to more specific terms (1):
- Lhx9 (LIM homeobox 9)
